Organism: Homo sapiens
Source: CellMarker 2.0
Tissue: Undefined
Condition: Colorectal cancer liver metastasis

Marker genes (1):
- CD79A (CD79a molecule): experiment (PMID 34417225)

Cell type: B cell, Undefined, Colorectal cancer liver metastasis
Cell Ontology: CL:0000236
Papers: Spatiotemporal Immune Landscape of Colorectal Cancer Liver Metastasis at Single-Cell Level. Cancer discovery 2021 (PMID 34417225)
